Set: inner ear morphogenesis
Species: Danio rerio
Database: FishEnrichr library Phenotype GeneRIF Predicted zscore
Set type: genes predicted for the term from their co-expression with genes already linked to it

Genes (83):
- sox11a (SRY-box transcription factor 11a)
- col4a5 (collagen type IV alpha 5 chain)
- rbmx (RNA binding motif protein X-linked)
- mmp11a (matrix metallopeptidase 11a)
- lfng (LFNG O-fucosylpeptide 3-beta-N-acetylglucosaminyltransferase)
- znf503 (zinc finger protein 503)
- sox5 (SRY-box transcription factor 5)
- pnn (pinin, desmosome associated protein)
- notch3 (notch receptor 3)
- smarca4a (SWI/SNF related BAF chromatin remodeling complex subunit ATPase 4a)
- gli2a (GLI family zinc finger 2a)
- snw1 (SNW domain containing 1)
- cxcr4a (C-X-C motif chemokine receptor 4a)
- etv4 (ETS variant transcription factor 4)
- ebf3a (EBF transcription factor 3a)
- and1 (actinodin1)
- nog2 (noggin 2)
- smo (smoothened, frizzled class receptor)
- vap (vascular associated protein)
- fzd7b (frizzled class receptor 7b)
- sox9a (SRY-box transcription factor 9a)
- col4a6 (collagen, type IV, alpha 6)
- pcdh18b (protocadherin 18b)
- dkc1 (dyskerin pseudouridine synthase 1)
- s1pr1 (sphingosine-1-phosphate receptor 1)
- fgfr2 (fibroblast growth factor receptor 2)
- id1 (inhibitor of DNA binding 1, HLH protein)
- hes1 (hes family bHLH transcription factor 1)
- cdon (cell adhesion associated, oncogene regulated)
- snai1a (snail family zinc finger 1a)
- vrtn (vertebrae development associated)
- bmp4 (bone morphogenetic protein 4)
- ezh2 (enhancer of zeste 2 polycomb repressive complex 2 subunit)
- vgll4l (vestigial like 4 like)
- rac1a (Rac family small GTPase 1a)
- fbl (fibrillarin rRNA 2'-O-methyltransferase)
- tfap2a (transcription factor AP-2 alpha)
- sae1 (SUMO1 activating enzyme subunit 1)
- fgfr1a (fibroblast growth factor receptor 1a)
- sfrp1a (secreted frizzled-related protein 1a)
- foxg1a (forkhead box G1a)
- nanog (nanog homeobox)
- etv5b (ETS variant transcription factor 5b)
- stm (starmaker)
- hdac1 (histone deacetylase 1)
- fbln1 (fibulin 1)
- hapln1a (hyaluronan and proteoglycan link protein 1a)
- bmp7a (bone morphogenetic protein 7a)
- dvl2 (dishevelled segment polarity protein 2)
- asb11 (ankyrin repeat and SOCS box containing 11)
- gpc4 (glypican 4)
- and2 (actinodin2)
- apela (apelin receptor early endogenous ligand)
- nr2e1 (nuclear receptor subfamily 2, group E, member 1)
- cdkn1bb (cyclin dependent kinase inhibitor 1Bb)
- ddx39ab (DExD-box helicase 39Ab)
- vox (ventral homeobox)
- fgfrl1b (fibroblast growth factor receptor like 1b)
- hey1 (hes related family bHLH transcription factor with YRPW motif 1)
- adgrg6 (adhesion G protein-coupled receptor G6)
- nipblb (NIPBL cohesin loading factor b)
- snu13b (SNU13 homolog, small nuclear ribonucleoprotein b (U4/U6.U5))
- slc43a1a (solute carrier family 43 member 1a)
- pou5f3 (POU domain, class 5, transcription factor 3)
- prdm14 (PR domain containing 14)
- atp2b1a (ATPase plasma membrane Ca2+ transporting 1a)
- nr2f1a (nuclear receptor subfamily 2, group F, member 1a)
- fzd7a (frizzled class receptor 7a)
- boc (BOC cell adhesion associated, oncogene regulated)
- ccnd1 (cyclin D1)
- mych (myelocytomatosis oncogene homolog)
- pbx4 (pre-B-cell leukemia transcription factor 4)
- flot2a (flotillin 2a)
- dla (deltaA)
- elavl1a (ELAV like RNA binding protein 1a)
- igf2bp1 (insulin like growth factor 2 mRNA binding protein 1)
- tbx16 (T-box transcription factor 16)
- jun (Jun proto-oncogene, AP-1 transcription factor subunit)
- col1a1a (collagen, type I, alpha 1a)
- dlx1a (distal-less homeobox 1a)
- hmcn2 (hemicentin 2)
- dlx2a (distal-less homeobox 2a)
- brd2a (bromodomain containing 2a)
